# lysosome

Organism: Homo sapiens
Source: Harmonizome dataset LOCATE Curated Protein Localization Annotations
Set type: cellular component
Association: protein-cellular component associations from low-throughput or high-throughput protein localization assays
Measurement: association by data aggregation

A small lytic vacuole that has cell cycle-independent morphology and is found in most animal cells and that contains a variety of hydrolases, most of which have their maximal activities in the pH range 5-6. The contained enzymes display latency if properly isolated. About 40 different lysosomal hydrolases are known and lysosomes have a great variety of morphologies and functions. (Gene Ontology, GO_0005764)

Genes (212):
ABCA2 ABCA5 ABCB9 ABCC1 ACP2 ACP5 ACRV1 AGA ALOX15B ANKFY1 AOAH APOA5 APP AQP4 ARSA ARSB ARSD ASAH1 ASGR1 ASGR2 ATP5F1B ATP6V0C ATP6V1A ATP6V1B2 ATP6V1E1
ATP6V1G1 ATRAID BACE1 BHMT2 BID BRI3 C1GALT1 CAMLG CANX CD14 CD1E CD209 CD3G CD63 CD68 CHMP4A CLCN7 CLN3 CST7 CTBS CTNS CTSA CTSB CTSC CTSD
CTSF CTSG CTSH CTSK CTSL CTSO CTSS CTSV CTSZ CYB5A CYBA CYTH1 CYTH2 DAPK2 DCTN2 DIABLO DNASE2 DPP7 DYNC1H1 EDNRB ENTPD4 ENTPD7 FAM193A FKBP2 FLOT1
FLOT2 FN1 FUCA2 GAA GALC GBA1 GGH GLA GLB1 GM2A GNS GPR143 GUSB HASPIN HAX1 HCK HEXA HEXB HLA-DMA HLA-DOA HLA-DOB HPSE HS2ST1 HYAL2 IAPP
IDS IDUA IFI27 IFI30 IFITM3 IPO4 ITM2C KIF1B KTN1 LAMP1 LAMP2 LAMTOR2 LAPTM4A LAPTM4B LAT LDLR LGMN LIPA LMAN2 LYST LYZL2 MAN2B1 MANBA MAST3 MBTPS1
MCOLN1 MFSD8 MGST1 MMD MON1B MTARC2 NAAA NAGA NAGLU NAPA NDST1 NEU1 NEU4 NIPSNAP1 NPC1 NPC2 OCRL PAQR8 PARM1 PARP14 PEBP4 PGRMC1 PIK3R2 PLA2G15 PLEKHF2
PPT1 PRCP PRDX5 PRDX6 PRTN3 PSAP PSAPL1 RAB2A RAB7B RAC1 RAMP2 RAMP3 RAP1A REN RILP RNF115 SCARB2 SCP2 SEBOX SELE SERPINA1 SIDT2 SLC11A1 SLC11A2 SLC17A5
SLC2A11 SLC31A2 SLC36A1 SLC39A8 SMPD1 SNX16 SPACA1 SPESP1 SPNS1 SPPL2B SPRY2 ST13 STX7 SYT2 SYT7 TIAL1 TM9SF1 TM9SF2 TMEM192 TMEM9 TNFSF10 TOLLIP TPP1 TRIM14 TRIM23
VAMP7 VAMP8 VMA21 VPS11 VPS16 VPS18 VPS33A VPS35 VPS39 VTI1B WDR48 ZNRF2

Link: http://locate.imb.uq.edu.au/searchpages/HumanGO:0005764.shtml
